Organism: Caenorhabditis elegans
Source: WormBase anatomy annotations

Genes expressed here (1):
- pag-3 (Zinc finger protein GFI1 homolog pag-3): WBPaper00005229

Structure: P4.aa
post-embryonic cell of pedigree P4.aa
Identifier: WBbt:0007246
Parent terms: is a post-embryonic cell
